positive regulation of MAPKKK cascade by fibroblast growth factor receptor signaling pathway (GO:0090080)
Mus musculus, miEAA, GO Annotations indirect mature

microRNAs (13):
mmu-miR-495-3p, mmu-miR-665-3p, mmu-miR-3089-5p, mmu-miR-804, mmu-miR-5119, mmu-miR-1195, mmu-miR-690, mmu-miR-290a-5p, mmu-miR-292a-5p, mmu-miR-3082-5p, mmu-miR-1192, mmu-miR-706, mmu-miR-24-3p
